Organism: Homo sapiens
Source: TFLink, small- and large-scale evidence (part 3 of 4)

Targets, continued:
MRPL30, MRPL32, MRPL33, MRPL34, MRPL36, MRPL37, MRPL38, MRPL39, MRPL4, MRPL40, MRPL41, MRPL42, MRPL44, MRPL46, MRPL47, MRPL49, MRPL50, MRPL51, MRPL52, MRPL53, MRPL54, MRPL55, MRPL57, MRPL58, MRPL9,
MRPS10, MRPS11, MRPS12, MRPS14, MRPS15, MRPS16, MRPS17, MRPS18A, MRPS18B, MRPS18C, MRPS2, MRPS21, MRPS23, MRPS24, MRPS25, MRPS26, MRPS27, MRPS28, MRPS30, MRPS31, MRPS34, MRPS35, MRPS5, MRPS6, MRPS7,
MRRF, MRTFA, MRTO4, MS4A1, MS4A14, MS4A15, MS4A3, MS4A6A, MS4A7, MSANTD1, MSANTD2, MSANTD3, MSC, MSH2, MSH3, MSH4, MSH6, MSI2, MSL1, MSL2, MSL3, MSMO1, MSMP, MSN, MSRB1,
MSRB3, MST1, MSTO1, MT-ATP6, MT-ATP8, MT-CO1, MT-ND1, MT-ND4, MT-ND4L, MT1A, MT1E, MT1X, MT2A, MTA1, MTA2, MTA3, MTAP, MTARC1, MTARC2, MTBP, MTCH1, MTCH2, MTCL1, MTCP1, MTDH,
MTERF1, MTERF2, MTERF3, MTERF4, MTF1, MTF2, MTFP1, MTFR1, MTFR1L, MTFR2, MTG1, MTG2, MTHFD1, MTHFD1L, MTHFD2, MTHFD2L, MTHFR, MTHFS, MTHFSD, MTIF2, MTIF3, MTMR1, MTMR10, MTMR11, MTMR12,
MTMR14, MTMR3, MTMR4, MTMR7, MTMR9, MTNAP1, MTO1, MTOR, MTPN, MTR, MTRES1, MTREX, MTRF1, MTRF1L, MTRFR, MTRNR2L1, MTRNR2L6, MTRR, MTSS1, MTSS2, MTTP, MTURN, MTUS2, MTX1, MTX2,
MTX3, MUC1, MUC12, MUC17, MUC20, MUC6, MUL1, MUS81, MUTYH, MVB12A, MVB12B, MVD, MVK, MVP, MX1, MX2, MXD1, MXD3, MXD4, MXI1, MXRA5, MXRA7, MXRA8, MYADM, MYB,
MYBBP1A, MYBL1, MYBPC1, MYBPH, MYC, MYCBP2, MYCBPAP, MYCL, MYCN, MYD88, MYDGF, MYEF2, MYEOV, MYG1, MYH10, MYH11, MYH7, MYH7B, MYH9, MYL11, MYL12A, MYL12B, MYL3, MYL4, MYL9,
MYLIP, MYLK, MYLK3, MYNN, MYO10, MYO15B, MYO18A, MYO19, MYO1A, MYO1B, MYO1C, MYO1D, MYO1E, MYO1F, MYO1G, MYO1H, MYO5A, MYO5C, MYO7A, MYO7B, MYO9A, MYO9B, MYOC, MYOF, MYOM1,
MYOM2, MYOM3, MYORG, MYPN, MYPOP, MYRIP, MYSM1, MYZAP, MZB1, MZF1, MZT1, MZT2A, N4BP1, N4BP2, N4BP2L1, N4BP2L2, N4BP3, NAA10, NAA15, NAA16, NAA20, NAA30, NAA35, NAA38, NAA40,
NAA50, NAA60, NAA80, NAAA, NAALADL2, NAB1, NAB2, NABP1, NABP2, NACA, NACAD, NACC1, NACC2, NADK, NADK2, NADSYN1, NAE1, NAF1, NAGA, NAGK, NAGLU, NAGS, NAIF1, NAIP, NALCN,
NALF1, NALF2, NANOS1, NANOS3, NANP, NAP1L1, NAPA, NAPB, NAPEPLD, NAPG, NARF, NARS1, NARS2, NASP, NAT10, NAT14, NAT16, NAT2, NAT9, NATD1, NAV2, NAV3, NAXD, NAXE, NBAS,
NBEA, NBEAL1, NBEAL2, NBL1, NBN, NBPF1, NBPF11, NBPF15, NBPF19, NBPF26, NBPF3, NBPF9, NBR1, NCALD, NCAM1, NCAM2, NCAPD2, NCAPD3, NCAPG, NCAPG2, NCAPH, NCAPH2, NCBP1, NCBP2, NCBP2AS2,
NCBP3, NCEH1, NCF4, NCK1, NCK2, NCKAP1, NCKAP1L, NCKAP5, NCKAP5L, NCKIPSD, NCLN, NCMAP, NCOA1, NCOA2, NCOA3, NCOA4, NCOA5, NCOA6, NCOA7, NCOR1, NCOR2, NCR3, NCR3LG1, NCSTN, NDC80,
NDE1, NDFIP2, NDOR1, NDRG1, NDRG2, NDRG4, NDST1, NDST2, NDUFA10, NDUFA11, NDUFA12, NDUFA13, NDUFA2, NDUFA6, NDUFA7, NDUFA8, NDUFA9, NDUFAB1, NDUFAF1, NDUFAF2, NDUFAF3, NDUFAF4, NDUFAF5, NDUFAF6, NDUFAF7,
NDUFAF8, NDUFB1, NDUFB10, NDUFB2, NDUFB3, NDUFB4, NDUFB5, NDUFB6, NDUFB7, NDUFB8, NDUFB9, NDUFC1, NDUFC2, NDUFC2-KCTD14, NDUFS1, NDUFS2, NDUFS3, NDUFS4, NDUFS5, NDUFS6, NDUFS7, NDUFS8, NDUFV1, NDUFV2, NDUFV3,
NEBL, NECAB3, NECAP2, NECTIN1, NECTIN3, NEDD1, NEDD4, NEDD4L, NEDD8, NEDD8-MDP1, NEDD9, NEFH, NEFM, NEGR1, NEIL1, NEIL2, NEIL3, NEK10, NEK11, NEK2, NEK4, NEK5, NEK6, NEK7, NEK8,
NEK9, NELFA, NELFB, NELL2, NEMF, NEMP1, NEMP2, NENF, NET1, NETO2, NEU1, NEU3, NEU4, NEURL1, NEURL2, NEURL3, NEURL4, NEUROD2, NEUROG2, NEUROG3, NEXMIF, NEXN, NF1, NF2, NFAM1,
NFASC, NFAT5, NFATC1, NFATC2, NFATC2IP, NFATC3, NFATC4, NFE2, NFE2L1, NFE2L2, NFE2L3, NFIA, NFIB, NFIC, NFIX, NFKB1, NFKB2, NFKBIA, NFKBIB, NFKBID, NFKBIE, NFKBIL1, NFKBIZ, NFRKB, NFS1,
NFU1, NFX1, NFXL1, NFYA, NFYB, NFYC, NGDN, NGFR, NGLY1, NGRN, NHEJ1, NHERF2, NHERF4, NHLRC1, NHLRC2, NHLRC3, NHLRC4, NHP2, NHS, NHSL1, NHSL3, NIBAN2, NIBAN3, NICN1, NICOL1,
NID1, NID2, NIF3L1, NIM1K, NIN, NINJ1, NINJ2, NINL, NIP7, NIPA1, NIPA2, NIPAL1, NIPAL2, NIPAL3, NIPAL4, NIPBL, NIPSNAP2, NIPSNAP3B, NISCH, NIT1, NIT2, NKAIN1, NKAIN2, NKAIN3, NKAIN4,
NKAP, NKAPD1, NKD1, NKD2, NKG7, NKIRAS1, NKIRAS2, NKPD1, NKRF, NKTR, NKX1-1, NKX2-2, NKX6-1, NLE1, NLGN1, NLGN2, NLGN3, NLK, NLN, NLRC3, NLRC5, NLRP1, NLRP11, NLRP14, NLRP2,
NLRP3, NLRP4, NLRP5, NLRX1, NMBR, NMD3, NME1, NME2, NME4, NME5, NME6, NME7, NME9, NMI, NMNAT1, NMRK1, NMT1, NMT2, NMU, NMUR1, NNMT, NOA1, NOAZFP, NOB1, NOC2L,
NOC3L, NOC4L, NOCT, NOD1, NOD2, NODAL, NOG, NOL10, NOL11, NOL3, NOL4L, NOL6, NOL7, NOL8, NOL9, NOLC1, NOM1, NOMO2, NOP10, NOP14, NOP16, NOP2, NOP53, NOP56, NOP58,
NOP9, NOS1AP, NOS2, NOS3, NOSIP, NOSTRIN, NOTCH1, NOTCH2NLA, NOTUM, NOVA2, NOX5, NOXA1, NOXO1, NPAS1, NPAS2, NPAT, NPB, NPC1, NPDC1, NPEPL1, NPEPPS, NPFF, NPFFR2, NPHP3, NPHP4,
NPHS1, NPIPB2, NPL, NPLOC4, NPM1, NPM2, NPM3, NPPA, NPPB, NPPC, NPR1, NPR2, NPR3, NPRL2, NPRL3, NPTN, NPTX1, NPW, NPY, NPY1R, NQO1, NQO2, NR1D2, NR1H2, NR1H3,
NR1I3, NR2C1, NR2C2, NR2C2AP, NR2E1, NR2F1, NR2F6, NR3C1, NR4A1, NR4A2, NR4A3, NR5A2, NR6A1, NRAP, NRARP, NRAS, NRBP1, NRBP2, NRCAM, NRDC, NRDE2, NREP, NRF1, NRG3, NRG4,
NRIP1, NRIP3, NRL, NRM, NRN1, NRN1L, NRP1, NRP2, NRROS, NRSN2, NRXN1, NRXN2, NRXN3, NSA2, NSD1, NSD2, NSD3, NSF, NSFL1C, NSG2, NSL1, NSMAF, NSMCE1, NSMCE2, NSMCE3,
NSMCE4A, NSMF, NSRP1, NSUN2, NSUN3, NSUN4, NSUN5, NSUN6, NT5C, NT5C2, NT5C3A, NT5C3B, NT5DC1, NT5DC2, NT5DC3, NT5DC4, NT5E, NT5M, NTAQ1, NTF3, NTHL1, NTMT1, NTN1, NTNG1, NTNG2,
NTPCR, NTRK1, NTRK2, NTS, NUAK1, NUAK2, NUB1, NUBP1, NUBP2, NUBPL, NUCB1, NUCB2, NUCKS1, NUCLEOLIN, NUDC, NUDCD1, NUDCD2, NUDCD3, NUDT1, NUDT12, NUDT13, NUDT14, NUDT16, NUDT17, NUDT18,
NUDT19, NUDT2, NUDT21, NUDT22, NUDT3, NUDT4, NUDT4B, NUDT5, NUDT6, NUDT7, NUDT8, NUDT9, NUF2, NUFIP1, NUFIP2, NUGGC, NUMA1, NUMB, NUMBL, NUP107, NUP133, NUP153, NUP155, NUP160, NUP188,
NUP205, NUP210L, NUP214, NUP37, NUP42, NUP43, NUP50, NUP54, NUP58, NUP62, NUP85, NUP88, NUP93, NUP98, NUPR1, NUS1, NUSAP1, NUTF2, NUTM1, NVL, NXN, NXNL2, NXPE3, NXPH1, NXPH2,
NXPH3, NXPH4, NXT1, NYAP1, OAF, OARD1, OAS1, OAS2, OAS3, OAT, OAZ1, OAZ2, OAZ3, OBI1, OBSCN, OBSCN-AS1, OBSL1, OCA2, OCC1, OCEL1, OCIAD1, OCIAD2, OCRL, OCSTAMP, ODAD1,
ODAD3, ODAD4, ODAPH, ODC1, ODF2, ODF2L, ODR4, OFD1, OGA, OGDH, OGDHL, OGFOD1, OGFOD2, OGFOD3, OGFRL1, OGG1, OGN, OGT, OIP5, OLA1, OLFM2, OLFML2B, OLFML3, OLIG1, OLR1,
OMA1, OMD, ONECUT1, OOSP4B, OPA1, OPLAH, OPN3, OPN5, OPRL1, OPTN, OR10V1, OR1E2, OR1N1, OR1Q1, OR2F1, OR2F2, OR2L13, OR2S2, OR2T10, OR4N5, OR51V1, OR52D1, OR52R1, OR5B12, OR6C4,
OR6J1, OR7A5, OR7C1, OR8B8, OR8D1, OR9G1, ORAI1, ORAI2, ORAI3, ORC1, ORC2, ORC3, ORC4, ORC5, ORC6, ORMDL1, ORMDL2, ORMDL3, OS9, OSBP, OSBP2, OSBPL10, OSBPL11, OSBPL1A, OSBPL3,
OSBPL5, OSBPL6, OSBPL7, OSBPL9, OSCP1, OSER1, OSGEP, OSGEPL1, OSGIN2, OSM, OSMR, OSR2, OST4, OSTC, OSTF1, OSTM1, OSTN, OTOGL, OTOP2, OTUB1, OTUB2, OTUD1, OTUD3, OTUD4, OTUD5,
OTUD6B, OTUD7A, OTUD7B, OTULIN, OTULINL, OVCA2, OXA1L, OXCT1, OXER1, OXLD1, OXNAD1, OXSM, OXSR1, OXTR, P2RX1, P2RX4, P2RX5, P2RX6, P2RX7, P2RY1, P2RY10, P2RY11, P2RY12, P2RY2, P2RY6,
P2RY8, P3H1, P3H3, P3H4, P4HA1, P4HA2, P4HA3, P4HB, P4HTM, PA2G4, PAAF1, PAAT, PABIR1, PABIR2, PABIR3, PABPC1, PABPC1L, PABPC4, PABPN1, PACC1, PACRG, PACRGL, PACS1, PACS2, PACSIN1,
PACSIN2, PACSIN3, PADI4, PAF1, PAFAH1B1, PAFAH1B2, PAFAH1B3, PAFAH2, PAG1, PAGR1, PAH, PAIP1, PAIP2, PAIP2B, PAK1, PAK1IP1, PAK4, PAK6, PALB2, PALD1, PALLD, PALM, PALM2AKAP2, PALS1, PALS2,
PAM, PAM16, PAMR1, PAN2, PAN3, PANK1, PANK2, PANK3, PANK4, PANX1, PANX2, PAOX, PAPOLA, PAPOLG, PAPPA, PAPSS1, PAPSS2, PAQR3, PAQR4, PAQR5, PAQR8, PAQR9, PARD3, PARD3B, PARD6A,
PARD6B, PARD6G, PARK7, PARL, PARM1, PARN, PARP1, PARP10, PARP12, PARP14, PARP15, PARP16, PARP2, PARP3, PARP4, PARP6, PARP8, PARP9, PARPBP, PARS2, PARVA, PARVB, PARVG, PASK, PATJ,
PATL1, PATL2, PATZ1, PAWR, PAX2, PAX6, PAXBP1, PAXIP1, PBRM1, PBX1, PBX3, PBX4, PC, PCBD1, PCBD2, PCBP1, PCBP2, PCBP3, PCBP4, PCCA, PCCB, PCDH1, PCDH10, PCDH18, PCDH7,
PCDH8, PCDH9, PCDHAC1, PCDHGA12, PCDHGA8, PCDHGB3, PCDHGC3, PCDHGC5, PCED1A, PCED1B, PCGF3, PCGF5, PCGF6, PCID2, PCIF1, PCK2, PCLAF, PCM1, PCMTD1, PCMTD2, PCNA, PCNP, PCNT, PCNX1, PCNX2,
PCNX3, PCNX4, PCOLCE, PCOLCE2, PCP4, PCSK1, PCSK4, PCSK5, PCSK6, PCSK7, PCTP, PCYOX1, PCYOX1L, PCYT1A, PCYT2, PDAP1, PDC, PDCD1, PDCD10, PDCD11, PDCD1LG2, PDCD2, PDCD2L, PDCD4, PDCD5,
PDCD6, PDCD6IP, PDCD7, PDCL, PDCL3, PDE10A, PDE11A, PDE12, PDE1B, PDE1C, PDE2A, PDE4A, PDE4B, PDE4C, PDE4D, PDE5A, PDE6D, PDE6H, PDE7A, PDE7B, PDE8A, PDE9A, PDF, PDGFA, PDGFB,
PDGFC, PDGFD, PDGFRA, PDGFRB, PDHB, PDHX, PDIA3, PDIA4, PDIA5, PDIA6, PDIK1L, PDK1, PDK2, PDK3, PDK4, PDLIM1, PDLIM2, PDLIM4, PDLIM5, PDLIM7, PDP1, PDP2, PDPK1, PDRG1, PDS5A,
PDS5B, PDSS2, PDX1, PDXDC1, PDXK, PDXP, PDZD11, PDZD2, PDZD4, PDZD7, PDZD8, PDZD9, PDZK1, PDZK1IP1, PDZRN3, PEA15, PEAK3, PEAR1, PEBP4, PECAM1, PECR, PEDS1, PEDS1-UBE2V1, PEF1, PELI1,
PELI3, PELO, PELP1, PEMT, PEPD, PER1, PER2, PER3, PERP, PES1, PET100, PET117, PEX1, PEX11B, PEX12, PEX13, PEX16, PEX2, PEX26, PEX3, PEX39, PEX5, PEX6, PEX7, PFAS,
PFDN1, PFDN2, PFDN4, PFDN5, PFKFB1, PFKFB3, PFKL, PFKM, PFKP, PFN1, PFN2, PFN4, PGAM1, PGAM5, PGAP2, PGAP3, PGAP4, PGBD1, PGBD2, PGBD3, PGBD4, PGBD5, PGD, PGF, PGGHG,
PGGT1B, PGK1, PGLS, PGLYRP1, PGM2, PGM2L1, PGM3, PGP, PGPEP1, PGPEP1L, PGRMC2, PGS1, PHACTR1, PHACTR2, PHAF1, PHB1, PHB2, PHC1, PHC2, PHC3, PHETA1, PHEX, PHF1, PHF10, PHF11,
PHF12, PHF13, PHF19, PHF2, PHF20, PHF20L1, PHF21A, PHF23, PHF3, PHF5A, PHF7, PHF8, PHGDH, PHIP, PHKA2, PHKB, PHKG1, PHKG2, PHLDA1, PHLDA2, PHLDA3, PHLDB1, PHLDB2, PHLDB3, PHLPP1,
PHLPP2, PHOSPHO1, PHOSPHO2, PHPT1, PHRF1, PHTF1, PHTF2, PHYH, PHYKPL, PI16, PI4K2A, PI4K2B, PI4KA, PI4KB, PIANP, PIAS2, PIAS3, PIAS4, PIBF1, PICALM, PICK1, PID1, PIDD1, PIERCE1, PIERCE2,
PIEZO1, PIF1, PIGA, PIGB, PIGBOS1, PIGC, PIGF, PIGG, PIGH, PIGK, PIGL, PIGM, PIGO, PIGP, PIGQ, PIGS, PIGT, PIGU, PIGV, PIGW, PIGX, PIGZ, PIH1D1, PIH1D2, PIK3AP1,
PIK3C2A, PIK3C2B, PIK3C3, PIK3CA, PIK3CB, PIK3CD, PIK3CG, PIK3IP1, PIK3R1, PIK3R2, PIK3R3, PIK3R4, PIK3R5, PIKFYVE, PILRA, PIM1, PIM3, PIMREG, PIN1, PIN4, PINK1, PINLYP, PINX1, PIP4K2A, PIP4K2B,
PIP4K2C, PIP4P1, PIP4P2, PIP5K1B, PIP5K1C, PIPOX, PISD, PITPNB, PITPNC1, PITPNM1, PITPNM3, PITRM1, PITX2, PITX3, PIWIL2, PIWIL4, PJA1, PJA2, PJVK, PKD1, PKD1L1, PKD2, PKDCC, PKHD1L1, PKIA,
PKIB, PKIG, PKM, PKMYT1, PKN1, PKN2, PKN3, PKNOX1, PKP3, PKP4, PLA2G12A, PLA2G15, PLA2G4B, PLA2G4C, PLA2G6, PLA2R1, PLAA, PLAAT3, PLAAT4, PLAC8, PLAG1, PLAGL1, PLAGL2, PLAT, PLAU,
PLAUR, PLBD1, PLBD2, PLCB1, PLCB2, PLCB3, PLCB4, PLCD1, PLCD3, PLCD4, PLCG1, PLCG2, PLCH1, PLCL1, PLCL2, PLCXD1, PLCXD2, PLD1, PLD2, PLD3, PLD5, PLD6, PLEC, PLEK, PLEKHA1,
PLEKHA2, PLEKHA3, PLEKHA5, PLEKHA6, PLEKHA7, PLEKHA8, PLEKHB1, PLEKHF1, PLEKHF2, PLEKHG1, PLEKHG2, PLEKHG3, PLEKHG4, PLEKHG5, PLEKHG6, PLEKHG7, PLEKHH1, PLEKHH2, PLEKHH3, PLEKHJ1, PLEKHM1, PLEKHM3, PLEKHN1, PLEKHO1, PLEKHO2,
PLGRKT, PLIN2, PLIN3, PLIN4, PLK2, PLK3, PLK4, PLLP, PLOD1, PLOD3, PLP1, PLP2, PLPBP, PLPP1, PLPP4, PLPP5, PLPP6, PLRG1, PLS1, PLSCR1, PLSCR2, PLSCR3, PLSCR4, PLTP, PLVAP,
PLXDC1, PLXDC2, PLXNA2, PLXNA3, PLXNA4, PLXNB1, PLXNC1, PLXND1, PM20D1, PM20D2, PMAIP1, PMEL, PMEPA1, PMF1, PMFBP1, PML, PMM1, PMM2, PMP22, PMPCA, PMPCB, PMS1, PMS2, PMVK, PNCK,
PNISR, PNKD, PNKP, PNMA1, PNMA2, PNMA8C, PNMT, PNN, PNO1, PNOC, PNP, PNPLA1, PNPLA2, PNPLA3, PNPLA4, PNPLA6, PNPLA7, PNPLA8, PNPT1, PNRC1, PNRC2, POC1A, POC1B, POC1B-GALNT4, PODNL1,
PODXL, PODXL2, POFUT1, POFUT2, POFUT3, POFUT4, POGK, POGLUT1, POGLUT2, POGZ, POLA1, POLA2, POLB, POLD1, POLD2, POLD3, POLD4, POLDIP2, POLDIP3, POLE, POLE3, POLE4, POLG, POLG2, POLH,
POLI, POLK, POLL, POLM, POLN, POLQ, POLR1A, POLR1B, POLR1D, POLR1E, POLR1F, POLR1G, POLR1H, POLR2A, POLR2B, POLR2C, POLR2D, POLR2E, POLR2F, POLR2G, POLR2H, POLR2I, POLR2J, POLR2K, POLR2L,
POLR2M, POLR3A, POLR3B, POLR3C, POLR3D, POLR3E, POLR3F, POLR3G, POLR3H, POLR3K, POLRMT, POM121, POM121C, POM121L2, POMGNT1, POMGNT2, POMK, POMP, POMT1, POMT2, PON2, POP1, POP4, POP5, POP7,
POPDC1, POPDC3, POR, PORCN, POT1, POU2AF1, POU2AF3, POU2F1, POU2F2, POU3F2, POU4F1, POU4F2, POU5F2, POU6F1, PPA1, PPA2, PPAN, PPARA, PPARD, PPARG, PPARGC1A, PPAT, PPBP, PPCDC, PPCS,
PPDPF, PPDPFL, PPEF1, PPFIA1, PPFIA3, PPFIA4, PPFIBP1, PPFIBP2, PPHLN1, PPIA, PPIB, PPIC, PPID, PPIE, PPIF, PPIG, PPIH, PPIL1, PPIL2, PPIL3, PPIL4, PPIL6, PPIP5K2, PPM1A, PPM1B,
PPM1D, PPM1E, PPM1F, PPM1G, PPM1H, PPM1K, PPM1L, PPM1M, PPM1N, PPME1, PPOX, PPP1CA, PPP1CB, PPP1CC, PPP1R10, PPP1R11, PPP1R12A, PPP1R12B, PPP1R12C, PPP1R13B, PPP1R13L, PPP1R14B, PPP1R14C, PPP1R15A, PPP1R15B,
PPP1R16A, PPP1R16B, PPP1R18, PPP1R1A, PPP1R1C, PPP1R2, PPP1R21, PPP1R26, PPP1R35, PPP1R36, PPP1R3B, PPP1R3C, PPP1R3D, PPP1R3E, PPP1R3G, PPP1R42, PPP1R7, PPP1R8, PPP1R9A, PPP1R9B, PPP2CA, PPP2CB, PPP2R1A, PPP2R1B, PPP2R2A,
PPP2R2B, PPP2R2C, PPP2R2D, PPP2R3B, PPP2R3C, PPP2R5A, PPP2R5B, PPP2R5C, PPP2R5D, PPP3CA, PPP3CB, PPP3CC, PPP3R1, PPP4C, PPP4R1, PPP4R2, PPP4R3A, PPP4R4, PPP5C, PPP5D1P, PPP6C, PPP6R1, PPP6R2, PPP6R3, PPRC1,
PPT1, PPWD1, PRADC1, PRAF2, PRAG1, PRAM1, PRAME, PRC1, PRCC, PRCD, PRCP, PRDM1, PRDM10, PRDM15, PRDM16, PRDM2, PRDM4, PRDM5, PRDM6, PRDM8, PRDX1, PRDX2, PRDX3, PRDX4, PRDX5,
PRDX6, PRELID1, PRELID2, PRELID3A, PRELP, PREP, PREPL, PREX1, PREX2, PRF1, PRG2, PRG4, PRH1, PRICKLE2, PRICKLE3, PRICKLE4, PRIM1, PRIM2, PRIMPOL, PRKAA1, PRKAB1, PRKAB2, PRKACA, PRKACB, PRKAG1,
PRKAG2, PRKAR1A, PRKAR1B, PRKAR2A, PRKCA, PRKCB, PRKCD, PRKCE, PRKCH, PRKCI, PRKCSH, PRKCZ, PRKD1, PRKD2, PRKDC, PRKG2, PRKN, PRKRA, PRKRIP1, PRKX, PRL, PRLR, PRM3, PRMT1, PRMT2,
PRMT2IP, PRMT3, PRMT5, PRMT6, PRMT7, PRMT9, PRND, PRNT, PROC, PROCA1, PROCR, PROK2, PROKR1, PROM1, PRORP, PROS1, PROSER1, PROSER3, PROX2, PRPF18, PRPF19, PRPF3, PRPF31, PRPF38A, PRPF38B,
PRPF39, PRPF4, PRPF40A, PRPF40B, PRPF6, PRPF8, PRPH, PRPS1, PRPS2, PRPSAP1, PRPSAP2, PRR11, PRR13, PRR14, PRR14L, PRR15, PRR16, PRR29, PRR3, PRR30, PRR34, PRR36, PRR4, PRR5, PRR5-ARHGAP8,
PRR5L, PRR7, PRRC2A, PRRC2B, PRRG1, PRRG2, PRRG4, PRRT2, PRRT3, PRRT4, PRRX1, PRSS1, PRSS12, PRSS16, PRSS2, PRSS22, PRSS27, PRSS35, PRSS36, PRSS45P, PRSS48, PRSS50, PRSS56, PRSS57, PRTFDC1,
PRTG, PRTN3, PRUNE1, PRUNE2, PRX, PRXL2A, PRXL2B, PRXL2C, PSAP, PSAT1, PSCA, PSD, PSD3, PSD4, PSEN1, PSEN2, PSG6, PSIP1, PSKH1, PSKH2, PSMA1, PSMA2, PSMA3, PSMA4, PSMA5,
PSMA7, PSMB1, PSMB10, PSMB4, PSMB5, PSMB6, PSMB7, PSMB8, PSMB9, PSMC1, PSMC2, PSMC3, PSMC3IP, PSMC4, PSMC5, PSMC6, PSMD1, PSMD10, PSMD11, PSMD12, PSMD13, PSMD14, PSMD3, PSMD4, PSMD5,
PSMD6, PSMD7, PSMD8, PSMD9, PSME1, PSME3, PSME3IP1, PSME4, PSMF1, PSMG1, PSMG2, PSMG3, PSMG4, PSPC1, PSPH, PSRC1, PSTK, PSTPIP1, PTAR1, PTBP1, PTBP2, PTBP3, PTCD1, PTCD2, PTCD3,
PTCH1, PTCH2, PTCRA, PTDSS1, PTDSS2, PTEN, PTGER1, PTGER3, PTGER4, PTGES2, PTGES3, PTGES3L, PTGFRN, PTGIR, PTGR1, PTGR2, PTGR3, PTGS1, PTGS2, PTH1R, PTK2, PTK2B, PTK6, PTK7, PTMA,
PTMS, PTN, PTOV1, PTP4A1, PTP4A2, PTPA, PTPDC1, PTPMT1, PTPN1, PTPN11, PTPN12, PTPN13, PTPN18, PTPN2, PTPN21, PTPN22, PTPN23, PTPN4, PTPN5, PTPN6, PTPN7, PTPN9, PTPRA, PTPRC, PTPRE,
PTPRF, PTPRG, PTPRH, PTPRJ, PTPRK, PTPRM, PTPRN, PTPRQ, PTPRS, PTPRU, PTPRZ1, PTRH1, PTRH2, PTRHD1, PTS, PTTG1, PTTG1IP, PTX3, PUDP, PUF60, PUM1, PUM2, PUM3, PURA, PURB,
PUS1, PUS10, PUS3, PUS7L, PUSL1, PVALB, PVR, PWP1, PWP2, PWWP2A, PWWP2B, PWWP3A, PXDC1, PXDN, PXK, PXMP2, PXMP4, PXN, PXT1, PXYLP1, PYCR1, PYCR2, PYCR3, PYGL, PYGO1,
PYGO2, PYM1, PYROXD1, PYROXD2, PYY, QDPR, QKI, QNG1, QPCT, QPCTL, QPRT, QRICH1, QSER1, QSOX1, QSOX2, QTMAN, QTRT1, QTRT2, R3HCC1, R3HDM1, R3HDM2, RAB10, RAB11A, RAB11B, RAB11FIP1,
RAB11FIP2, RAB11FIP3, RAB11FIP4, RAB11FIP5, RAB12, RAB13, RAB14, RAB15, RAB17, RAB18, RAB19, RAB1A, RAB1B, RAB20, RAB21, RAB22A, RAB23, RAB24, RAB26, RAB27A, RAB27B, RAB28, RAB29, RAB2B, RAB30,
RAB31, RAB33A, RAB33B, RAB34, RAB35, RAB37, RAB39A, RAB39B, RAB3A, RAB3C, RAB3D, RAB3GAP2, RAB3IL1, RAB3IP, RAB40B, RAB40C, RAB42, RAB43, RAB44, RAB4A, RAB4B, RAB5A, RAB5B, RAB5C, RAB5IF,
RAB6A, RAB6B, RAB6C, RAB6D, RAB7A, RAB7B, RAB8A, RAB9A, RAB9B, RABAC1, RABEP1, RABEP2, RABEPK, RABGAP1, RABGAP1L, RABGEF1, RABGGTA, RABGGTB, RABIF, RABL3, RABL6, RAC1, RAC2, RAC3, RACGAP1,
RAD1, RAD17, RAD21, RAD21L1, RAD23A, RAD23B, RAD50, RAD51, RAD51AP1, RAD51B, RAD51C, RAD51D, RAD52, RAD54L, RAD54L2, RAD9A, RAD9B, RADIL, RAE1, RAF1, RAG1, RAG2, RAI14, RAI2, RALA,
RALB, RALBP1, RALGAPA1, RALGAPA2, RALGAPB, RALGDS, RALGPS1, RALGPS2, RALYL, RAMAC, RAMP1, RAMP2, RAMP3, RAN, RANBP1, RANBP10, RANBP2, RANBP3, RANBP6, RANBP9, RANGAP1, RANGRF, RAP1A, RAP1B, RAP1GAP,
RAP1GAP2, RAP1GDS1, RAP2A, RAP2B, RAP2C, RAPGEF1, RAPGEF2, RAPGEF3, RAPGEF4, RAPGEF5, RAPGEF6, RAPH1, RARA, RARB, RARG, RARRES2, RARS1, RARS2, RASA1, RASA2, RASA3, RASAL1, RASAL2, RASD1, RASD2,
RASGEF1A, RASGEF1B, RASGEF1C, RASGRF1, RASGRP1, RASGRP2, RASGRP3, RASGRP4, RASIP1, RASL11A, RASL11B, RASL12, RASSF1, RASSF10, RASSF2, RASSF3, RASSF4, RASSF6, RASSF7, RAVER1, RAVER2, RB1, RB1CC1, RBBP4, RBBP5,
RBBP6, RBBP7, RBBP8, RBBP9, RBCK1, RBFA, RBFOX2, RBIS, RBKS, RBL1, RBL2, RBM12, RBM12B, RBM14, RBM15, RBM15B, RBM17, RBM18, RBM19, RBM20, RBM22, RBM23, RBM25, RBM26, RBM27,
RBM28, RBM3, RBM33, RBM34, RBM38, RBM39, RBM4, RBM41, RBM42, RBM43, RBM44, RBM45, RBM47, RBM48, RBM4B, RBM5, RBM6, RBM7, RBM8A, RBMS1, RBMS3, RBMX2, RBMXL1, RBPJ, RBPMS,
RBSN, RBX1, RC3H1, RCAN1, RCAN2, RCAN3, RCBTB1, RCBTB2, RCC1, RCC1L, RCC2, RCCD1, RCE1, RCHY1, RCL1, RCN1, RCN2, RCN3, RCOR1, RCOR2, RCOR3, RCSD1, RD3, RD3L, RDH10,
RDH11, RDH13, RDH14, RDH5, RDM1, RDX, RECK, RECQL, RECQL4, RECQL5, REELD1, REEP1, REEP2, REEP3, REEP5, REEP6, REL, RELA, RELB, RELL1, RELL2, RELT, REN, REPIN1, REPS1,
REPS2, RER1, RERE, RERGL, RESF1, REST, RETREG2, RETREG3, RETSAT, REV1, REV3L, REX1BD, REXO1, REXO2, REXO4, REXO5, RFC1, RFC2, RFC3, RFC4, RFC5, RFESD, RFFL, RFK, RFLNA,
RFNG, RFPL2, RFT1, RFTN1, RFWD3, RFX1, RFX2, RFX3, RFX4, RFX5, RFX7, RFX8, RFXANK, RFXAP, RGCC, RGL1, RGL2, RGL3, RGL4, RGMA, RGN, RGP1, RGS1, RGS10, RGS12,
RGS14, RGS19, RGS2, RGS20, RGS3, RGS5, RGS6, RGS9, RGS9BP, RHBDD1, RHBDD2, RHBDD3, RHBDF1, RHBDF2, RHBDL3, RHBG, RHCE, RHCG, RHEB, RHEBL1, RHEX, RHNO1, RHOA, RHOB, RHOBTB2,
RHOBTB3, RHOC, RHOD, RHOF, RHOG, RHOH, RHOJ, RHOQ, RHOT1, RHOT2, RHPN1, RHPN2, RIBC1, RIBC2, RIC1, RIC8A, RIC8B, RICTOR, RIDA, RIF1, RIGI, RILP, RILPL1, RILPL2, RIMKLA,
RIMOC1, RIMS1, RIMS2, RIMS3, RIMS4, RIN1, RIN2, RIN3, RINL, RINT1, RIOK1, RIOK2, RIOK3, RIOX2, RIPK2, RIPOR1, RIPOR2, RIPOR3, RIT1, RITA1, RLBP1, RLF, RLIG1, RLIM, RMC1,
RMDN1, RMDN2, RMDN3, RMI1, RMI2, RMND1, RMND5B, RMP64, RNASE1, RNASE11, RNASE4, RNASEH1, RNASEH2A, RNASEH2B, RNASEK, RNASEK-C17orf49, RNASEL, RNASET2, RND1, RND2, RND3, RNF10, RNF103, RNF11, RNF111,
RNF112, RNF113A, RNF114, RNF115, RNF121, RNF123, RNF125, RNF126, RNF13, RNF130, RNF135, RNF138, RNF139, RNF14, RNF141, RNF144A, RNF145, RNF149, RNF150, RNF151, RNF152, RNF157, RNF166, RNF167, RNF168,
RNF169, RNF170, RNF175, RNF180, RNF181, RNF182, RNF185, RNF187, RNF19A, RNF19B, RNF2, RNF20, RNF207, RNF208, RNF212B, RNF213, RNF214, RNF216, RNF217, RNF220, RNF24, RNF25, RNF26, RNF32, RNF34,
RNF38, RNF4, RNF40, RNF41, RNF43, RNF44, RNF5, RNF6, RNF7, RNFT1, RNFT2, RNGTT, RNH1, RNMT, RNPEP, RNPEPL1, RNPS1, RO60, ROBO3, ROBO4, ROCK1, ROCK2, ROGDI, ROM1, ROMO1,
ROR1, ROR2, RORB, RP1, RP2, RP9, RPA1, RPA2, RPA3, RPAIN, RPAP1, RPAP2, RPAP3, RPE, RPEL1, RPF1, RPGR, RPGRIP1, RPGRIP1L, RPH3A, RPH3AL, RPIA, RPL10, RPL10A, RPL11,
RPL12, RPL13, RPL13A, RPL15, RPL17, RPL17-C18orf32, RPL18, RPL18A, RPL19, RPL21, RPL22, RPL22L1, RPL23, RPL23A, RPL24, RPL26, RPL27, RPL27A, RPL29, RPL3, RPL30, RPL31, RPL32, RPL34, RPL35,
RPL35A, RPL36, RPL36A, RPL36A-HNRNPH2, RPL36AL, RPL37, RPL37A, RPL38, RPL39L, RPL3L, RPL5, RPL6, RPL7, RPL7A, RPL7L1, RPL8, RPL9, RPLP0, RPLP1, RPLP2, RPN1, RPN2, RPP14, RPP25L, RPP38,
RPRD1A, RPRD1B, RPRD2, RPRM, RPS10, RPS10-NUDT3, RPS11, RPS12, RPS13, RPS14, RPS15, RPS15A, RPS16, RPS17, RPS18, RPS19, RPS19BP1, RPS2, RPS20, RPS21, RPS23, RPS25, RPS26, RPS27, RPS27A,
RPS27L, RPS29, RPS3, RPS3A, RPS4X, RPS5, RPS6, RPS6KA1, RPS6KA2, RPS6KA3, RPS6KA4, RPS6KA5, RPS6KA6, RPS6KB1, RPS6KB2, RPS6KL1, RPS7, RPS8, RPS9, RPSA, RPTOR, RPUSD1, RPUSD2, RPUSD4, RRAGA,
RRAGB, RRAGC, RRAGD, RRAS, RRAS2, RRBP1, RREB1, RRH, RRM1, RRM2B, RRN3, RRP1, RRP12, RRP15, RRP1B, RRP36, RRP7A, RRP8, RRP9, RRS1, RSAD1, RSAD2, RSBN1, RSBN1L, RSF1,
RSL1D1, RSL24D1, RSPH1, RSPH14, RSPH3, RSPH4A, RSPH6A, RSPH9, RSPO2, RSPO3, RSPRY1, RSRC1, RSRC2, RSRP1, RSU1, RTCA, RTEL1, RTEL1-TNFRSF6B, RTF1, RTF2, RTKN, RTKN2, RTL10, RTL3, RTL5,
RTL6, RTN1, RTN2, RTN4, RTN4R, RTN4RL1, RTP3, RTRAF, RTTN, RUBCN, RUBCNL, RUFY1, RUFY2, RUFY3, RUFY4, RUMY1, RUNDC1, RUNDC3A, RUNDC3B, RUNX1, RUNX1T1, RUNX2, RUNX3, RUSC1, RUSC2,
RUSF1, RUVBL1, RUVBL2, RWDD1, RWDD2A, RWDD3, RWDD4, RXFP1, RXRG, RXYLT1, RYBP, RYK, RYR1, RYR3, S100A1, S100A10, S100A11, S100A13, S100A16, S100A2, S100A4, S100A5, S100A6, S100PBP, S100Z,
S1PR1, S1PR2, S1PR3, S1PR4, SAA1, SAAL1, SAC3D1, SACK1A, SACK1D, SACK1E, SACK1G, SACM1L, SAE1, SAFB2, SAG, SALL4, SAMD10, SAMD11, SAMD12, SAMD13, SAMD14, SAMD15, SAMD3, SAMD4A, SAMD4B,
SAMD5, SAMD7, SAMHD1, SAMM50, SANBR, SAP130, SAP18, SAP30, SAP30BP, SAP30L, SAPCD2, SAR1A, SAR1B, SARAF, SARDH, SARNP, SARS1, SARS2, SART1, SART3, SASH1, SASS6, SAT1, SAT2, SATB1,
SATB2, SAV1, SAXO1, SAXO2, SAXO4, SAXO5, SAXO6, SAYSD1, SBDS, SBF1, SBF2, SBNO1, SBNO2, SBSN, SCAF1, SCAF11, SCAF4, SCAF8, SCAI, SCAMP1, SCAMP2, SCAMP3, SCAMP4, SCAMP5, SCAND1,
SCAND3, SCAP, SCAPER, SCARA5, SCARB1, SCARB2, SCARF1, SCARF2, SCCPDH, SCD, SCFD1, SCFD2, SCG3, SCG5, SCGB1D4, SCGB2B2, SCGB3A1, SCHIP1, SCIMP, SCLT1, SCLY, SCMH1, SCML2, SCN1B, SCN2A,
SCN4B, SCN5A, SCN8A, SCN9A, SCNM1, SCNN1A, SCNN1G, SCO1, SCO2, SCOC, SCPEP1, SCRIB, SCRN1, SCRN3, SCUBE1, SCUBE2, SCYL1, SCYL2, SCYL3, SDAD1, SDC1, SDC2, SDC3, SDC4, SDCBP,
SDCCAG8, SDE2, SDF2, SDF2L1, SDF4, SDHA, SDHAF1, SDHAF2, SDHAF3, SDHAF4, SDHB, SDHC, SDHD, SDK1, SDK2, SDR39U1, SDS, SDSL, SEC11A, SEC11C, SEC13, SEC14L1, SEC14L2, SEC14L3, SEC14L4,
SEC14L5, SEC16A, SEC16B, SEC22A, SEC22B, SEC22C, SEC23A, SEC23B, SEC23IP, SEC24A, SEC24C, SEC31A, SEC61A1, SEC61A2, SEC61B, SEC61G, SEC62, SEC63, SECISBP2, SECISBP2L, SECTM1, SEH1L, SEL1L, SEL1L2, SEL1L3,
SELENBP1, SELENOF, SELENOH, SELENOI, SELENOK, SELENOM, SELENON, SELENOO, SELENOP, SELENOS, SELENOW, SELL, SELPLG, SEM1, SEMA3A, SEMA3C, SEMA3D, SEMA3E, SEMA3F, SEMA4A, SEMA4B, SEMA4C, SEMA4D, SEMA4G, SEMA5B,
SEMA6A, SEMA6C, SEMA7A, SENP1, SENP3, SENP3-EIF4A1, SENP5, SENP6, SENP7, SENP8, SEPHS1, SEPSECS, SEPTIN1, SEPTIN11, SEPTIN2, SEPTIN3, SEPTIN4, SEPTIN5, SEPTIN7, SEPTIN8, SEPTIN9, SERAC1, SERBP1, SERF2, SERGEF,
SERHL2, SERINC1, SERINC2, SERINC3, SERINC4, SERINC5, SERP1, SERPINA1, SERPINA3, SERPINA9, SERPINB1, SERPINB5, SERPINB6, SERPIND1, SERPINE1, SERPINE2, SERPINF1, SERPING1, SERPINH1, SERPINI1, SERTAD1, SERTAD2, SERTAD3, SERTAD4, SESN1,
SESN2, SESN3, SESTD1, SET, SETBP1, SETD1A, SETD1B, SETD2, SETD3, SETD4, SETD5, SETD6, SETD7, SETD9, SETDB1, SETDB2, SETMAR, SETX, SEZ6, SEZ6L, SEZ6L2, SF1, SF3A1, SF3A2, SF3A3,
SF3B1, SF3B2, SF3B3, SF3B4, SF3B5, SF3B6, SFI1, SFMBT1, SFPQ, SFR1, SFRP4, SFSWAP, SFT2D1, SFT2D2, SFT2D3, SFTA2, SFTPB, SFTPC, SFXN1, SFXN2, SFXN3, SFXN4, SFXN5, SGCA, SGCB,
SGF29, SGIP1, SGK1, SGK3, SGMS1, SGO1, SGO2, SGPL1, SGPP1, SGSH, SGSM1, SGSM2, SGTA, SGTB, SH2B1, SH2B2, SH2B3, SH2D2A, SH2D3A, SH2D3C, SH2D4A, SH2D5, SH2D7, SH3BGR, SH3BGRL3,
SH3BP1, SH3BP2, SH3BP4, SH3BP5, SH3BP5L, SH3D19, SH3GL1, SH3GLB1, SH3GLB2, SH3PXD2B, SH3RF1, SH3RF2, SH3RF3, SH3TC1, SH3TC2, SH3YL1, SHANK2, SHARPIN, SHB, SHBG, SHC3, SHC4, SHCBP1, SHCBP1L, SHD,
SHE, SHF, SHFL, SHISA3, SHISA4, SHISA5, SHISA9, SHISAL2A, SHKBP1, SHLD1, SHLD2, SHLD3, SHMT1, SHMT2, SHOC2, SHOX2, SHPK, SHPRH, SHROOM3, SIAE, SIAH1, SIAH2, SIDT1, SIDT2, SIGIRR,
SIGLEC10, SIGLEC15, SIGLEC6, SIGLEC7, SIGLECL1, SIGMAR1, SIK2, SIK3, SIKE1, SIL1, SIMC1, SIN3A, SIN3B, SINHCAF, SIPA1, SIPA1L1, SIPA1L3, SIRAL2, SIRPB1, SIRPD, SIRPG, SIRT1, SIRT2, SIRT3, SIRT4,
SIRT5, SIRT6, SIRT7, SIT1, SIVA1, SIX4, SIX5, SKA1, SKA2, SKA3, SKIC3, SKIC8, SKIDA1, SKIL, SKOR1, SKP1, SLA, SLA2, SLAIN1, SLAIN2, SLAMF1, SLAMF6, SLAMF8, SLBP, SLC10A6,
SLC10A7, SLC11A2, SLC12A2, SLC12A4, SLC12A5, SLC12A6, SLC12A7, SLC12A8, SLC12A9, SLC13A3, SLC13A4, SLC13A5, SLC14A1, SLC14A2, SLC15A4, SLC16A1, SLC16A10, SLC16A11, SLC16A2, SLC16A3, SLC16A4, SLC16A5, SLC16A6, SLC16A7, SLC16A9

Transcription factor: FOXO1 (forkhead box O1)
